Organism: Candida dubliniensis CD36
Source: Gene Ontology annotations
Aspect: biological process
Evidence codes: IEA electronic annotation

Genes annotated directly (1):
- TFP1 (H(+)-transporting V1 sector ATPase subunit A): acts upstream of or within, IEA

GO term: intracellular lysine homeostasis
A homeostatic process involved in the maintenance of a steady state level of lysine within a cell.
Identifier: GO:0090463
Synonyms: cellular lysine homeostasis; lysine homeostasis
Parent terms: is a intracellular amino acid homeostasis
